# MERRF Syndrome

Organism: Rattus norvegicus
Source: Rat Genome Database disease ontology annotations
Evidence codes: ISO sequence orthology

A mitochondrial encephalomyopathy characterized clinically by a mixed seizure disorder, myoclonus, progressive ataxia, spasticity, and a mild myopathy. Dysarthria, optic atrophy, growth retardation, deafness, and dementia may also occur. This condition tends to present in childhood and to be transmitted via maternal lineage. Muscle biopsies reveal ragged-red fibers and respiratory chain enzymatic defects. (From Adams et al., Principles of Neurology, 6th ed, p986)

Genes annotated directly (3):
- Il1a (interleukin 1 alpha): ISO from CTD PMID:7979221
- Il1b (interleukin 1 beta): ISO from CTD PMID:7979221
- mt-Cytb (cytochrome b, mitochondrial): ISO from ClinVar PMID:25741868

Identifier: DOID:310
Synonyms: Fukuhara Disease; Fukuhara Syndrome; Merff Syndrome; MERRF; Myoclonic Epilepsy and Ragged Red Fibers; Myoclonic Epilepsy Associated with Ragged Red Fibers
Parent terms: is a syndrome; is a mitochondrial encephalomyopathy; is a progressive myoclonus epilepsy; is a Metabolic Brain Diseases, Inborn
